GO term: positive regulation of platelet-derived growth factor production
Species: Homo sapiens
Database: Gene Ontology annotations
Description: Any process that increases the rate, frequency, or extent of the appearance of any platelet-derived growth factor due to biosynthesis or secretion following a cellular stimulus, resulting in an increase in its intracellular or extracellular levels.
Identifier: GO:0090362
Parent terms: is a positive regulation of cytokine production; is a regulation of platelet-derived growth factor production
Regulates: positively regulates platelet-derived growth factor production
Aspect: biological process
Evidence codes: IEA electronic annotation; ISS sequence or structural similarity

Genes annotated directly (2):
- PTGS2 (prostaglandin-endoperoxide synthase 2): involved in, ISS
- SERPINB7 (serpin family B member 7): involved in, IEA
